# Oligodendrocyte, Brain, Glioma

Organism: Mus musculus
Source: CellMarker 2.0
Tissue: Brain
Condition: Glioma

Marker genes (6):
- Sox10 (SRY (sex determining region Y)-box 10): experiment (PMID 34399888)
- Mbp (myelin basic protein): experiment (PMID 34399888)
- Olig2 (oligodendrocyte transcription factor 2): experiment (PMID 34399888)
- Cnp (2',3'-cyclic nucleotide 3' phosphodiesterase): experiment (PMID 34399888)
- Mog (myelin oligodendrocyte glycoprotein): experiment (PMID 32621641)
- Cspg4 (chondroitin sulfate proteoglycan 4): experiment (PMID 34399888)

Cell Ontology: CL:0000740
Papers: Multimodal single-cell analysis reveals distinct radioresistant stem-like and progenitor cell populations in murine glioma. Glia 2020 (PMID 32621641) | NF1 regulates mesenchymal glioblastoma plasticity and aggressiveness through the AP-1 transcription factor FOSL1. eLife 2021 (PMID 34399888)
